Organism: Homo sapiens
Source: ChEA3 tissue library, breast
Content: genes co-expressed with the factor in samples of this tissue

Co-expressed genes (300):
MBTPS2, HCCS, HS2ST1, RP11-378J18.10, SSR1, HNRNPR, USP14, DNAJC25, BRMS1L, EIF1AX, ABHD17B, MLLT10P1, TRMT10A, ACTR2, ZMPSTE24, SERBP1, GXYLT1, SLC71A2, SYNCRIP, UBE2D1, LRRC40, SMC2, HNRNPK, CCAR1, TLCD4-RWDD3,
POLA1, SPIN4, CTD-2319I12.10, XXBAC-BPG32J3.22, PHF6, CHUK, NDC1, TARDBP, RP11-819M15.1, RP11-1084J3.3, ZFP69B, C4orf46, TNPO1, TCEA1P4, GTF3C4, SMS, PPP2R5E, POGLUT2, NUS1, CTD-2049O17.1, DPPA3P1, KPNA3, NETO2, TSN, MOSPD1,
PTP4A2, KHDRBS1, KIF4A, SMC4, RP11-312J18.5, PDIA6, PHTF2, IGBP1P1, ASS1P12, RP11-248E9.7, UBE2V2P4, TMED6, ERI1, TMEM74, PCNPP1, CCT8, AIFM1, KCNG3, GLMN, PRDX4, RMI1, NIPA2, PSMD14, C5orf24, TWNK,
ALG6, NLN, C1GALT1C1, IPO7, NUFIP1, EZH2P1, C5orf22, ZBTB9, RP4-724P12.1, DEPDC7, RP11-616L12.4, CNTF, SMIM13, AGPAT5, RP11-112J1.3, STIL, YWHAQ, BUB1B, CTD-3187F8.6, RP11-220H4.6, RP3-347M6.3, TMEM267, PSAT1, RP11-304F15.5, PBK,
LTO1, TYW3, PGAM1P3, AC092570.1, CCT5, RP4-657E11.10, RAD54L, TCP1, RPF2P1, RP11-480D4.4, YRDC, SLC7A1, HSPD1, FAF2, RP1-6P5.2, ANKRD36BP1, MAP3K7, RP11-130L8.3, FAM199X, MID1, RLIMP2, GLUD1P4, C5orf34, PIGW, CTC-459F4.6,
VPS26A, RPL17P37, CKAP2, TFAM, HNRNPA3, RP1-107N3.2, UBE2K, PSMD10, NUCLEOLIN, MBLAC2, LAMP2, PIERCE2, ARHGAP11A, MELK, OBI1, GGH, AC092664.1, SGPP1, SUPT16H, KIF23, PI4K2B, IGKV1OR2-6, AC069282.6, BMS1, DLGAP5,
DEPDC1, ATP23, NKRF, DCAF1, RP11-504P24.5, SYPL1, IGHV3-62, DHX36, DBF4P1, OTUD6B, CNIH1, B3GLCT, PPP2CA, MED14, ICE1, CHAMP1, FERP1, RNGTT, CENPQ, OR4C46, SAE1, CIP2A, LARP4, RIMOC1, MINPP1,
CCT6A, CDC25A, ICMT, OSBPL11, RP11-445J14.1, TRMT10C, DDX21, CBX5P1, RPS15AP16, RP13-824C8.2, DEPDC1B, RP11-1074O12.1, SF3A3, ZW10, WDCP, NOL10, KPNB1, RRAGC, NFXL1, RRM1, ATP2B1, ARMC1, MARCHF5, ETF1, PDHA1,
CUL3, CDK1, XRCC6, IARS1, TOR1B, SET, MSH2, SMIM15, RPS15AP36, RP11-61N20.3, SLC25A13, ALG1L9P, AC010132.11, FKTN, VTA1, AC073072.6, ZNF202, DHFR, SLC9A6, CLPTM1L, DBIP2, CTD-2561J22.1, SNX7, USP1, CUL2,
SNX14, RP1-13D10.2, RLF, CANX, CYCSP24, RBMX, ZWINT, HOMER1, SASS6, TMED7, UBQLN2, AC003002.6, DDOST, EIF2S1, DDX50, NEMP1, GTF2A1, STT3B, TPX2, RP11-231N9.1, CEP85, NUP153, PPAT, TTK, MAK16,
ZMYM1, PAQR3, RAD51AP1, CDCA2, TSLIG3A, EMC1, CTPS1, SPDL1, TIMM8A, EIF5, POLR3B, TMED5, RP11-723O4.3, DPY19L1, CSTF2, RARS1, XPO1, IMMT, ARHGAP42P1, MIEF1, CCNB1, HMGCR, NANP, RP11-64D22.5, GLRX2,
DBF4, YWHAG, CSE1L, HSPA9, TMED7-TICAM2, CDC7, TSLIG3B, CDCA5, TMEM184C, LRP8, HNRNPA3P8, RP13-228J13.8, CDCA7, DDX20, SLC35F2, PTGES3, LMNB1, GANAB, RFC3, PIGU, TOP1, GAPDHP59, DAG1, RAB14, KDELR2

Transcription factor: YY2 (YY2 transcription factor)
